# mRNA decay pathway

Organism: Rattus norvegicus
Source: Rat Genome Database Pathway Ontology annotations
Evidence codes: IEA electronic annotation

The pathways of mRNA quality control whereby erroneous mRNA is degraded in the nucleus or cytoplasm, or normal mRNA accumulated in the nucleus is degraded.

Genes annotated directly: IEA from KEGG (79):
- Ppp2r2a (protein phosphatase 2, regulatory subunit B, alpha)
- Magoh (mago homolog, exon junction complex subunit)
- Clp1 (cleavage factor polyribonucleotide kinase subunit 1)
- Cpsf4 (cleavage and polyadenylation specific factor 4)
- Pabpc2 (poly(A) binding protein, cytoplasmic 2)
- Ppp2r1b (protein phosphatase 2 scaffold subunit A beta)
- Msi2 (musashi RNA-binding protein 2)
- Upf3b (UPF3B, regulator of nonsense mediated mRNA decay)
- Pym1 (PYM1 exon junction complex associated factor)
- Cstf2 (cleavage stimulation factor subunit 2)
- Ppp2r5b (protein phosphatase 2, regulatory subunit B', beta)
- Cstf2t (cleavage stimulation factor subunit 2, tau variant)
- Ncbp1 (nuclear cap binding protein subunit 1)
- Srrm1 (serine and arginine repetitive matrix 1)
- Cpsf2 (cleavage and polyadenylation specific factor 2)
- Rbm8a (RNA binding motif protein 8A)
- Smg7 (SMG7 nonsense mediated mRNA decay factor)
- Upf2 (UPF2, regulator of nonsense mediated mRNA decay)
- Magohb (mago homolog B, exon junction complex subunit)
- Ppp2ca (protein phosphatase 2 catalytic subunit alpha)
- Papolg (poly(A) polymerase gamma)
- Pabpn1l (PABPN1 like)
- Sympk (symplekin scaffold protein)
- Ppp2r5c (protein phosphatase 2, regulatory subunit B', gamma)
- Pcf11 (PCF11 cleavage and polyadenylation factor subunit)
- Nudt21 (nudix hydrolase 21)
- Smg6 (SMG6 nonsense mediated mRNA decay factor)
- Pabpc1l2a (poly(A) binding protein, cytoplasmic 1-like 2A)
- Acin1 (apoptotic chromatin condensation inducer 1)
- Nxf3 (nuclear RNA export factor 3)
- Casc3 (CASC3 exon junction complex subunit)
- Alyref (Aly/REF export factor)
- Rngtt (RNA guanylyltransferase and 5'-phosphatase)
- Rnmt (RNA (guanine-7-) methyltransferase)
- Papolb (poly(A) polymerase beta)
- Ppp2r3a (protein phosphatase 2, regulatory subunit B'', alpha)
- Cpsf6 (cleavage and polyadenylation specific factor 6)
- Ppp2r1a (protein phosphatase 2 scaffold subunit A alpha)
- Pabpc1l (poly(A) binding protein, cytoplasmic 1-like)
- Smg5 (SMG5 nonsense mediated mRNA decay factor)
- Papola (poly (A) polymerase alpha)
- Upf3a (UPF3A, regulator of nonsense mediated mRNA decay)
- Ppp2r2c (protein phosphatase 2, regulatory subunit B, gamma)
- Pigz (phosphatidylinositol glycan anchor biosynthesis, class Z)
- Smg5l1 (Smg5 nonsense mediated mRNA decay factor like 1)
- Sap18 (Sin3A associated protein 18)
- Pabpc1 (poly(A) binding protein, cytoplasmic 1)
- Rnps1 (RNA binding protein with serine rich domain 1)
- Cpsf7 (cleavage and polyadenylation specific factor 7)
- Ppp2r5a (protein phosphatase 2, regulatory subunit B', alpha)
- Cpsf1 (cleavage and polyadenylation specific factor 1)
- Nxt1 (nuclear transport factor 2-like export factor 1)
- Sap18-ps1 (Sin3A associated protein 18, pseudogene 1)
- Msi1 (musashi RNA-binding protein 1)
- Cpsf3 (cleavage and polyadenylation specific factor 3)
- Nxf7 (nuclear RNA export factor 7)
- Ppp2cb (protein phosphatase 2 catalytic subunit beta)
- Nxf1 (nuclear RNA export factor 1)
- Pabpn1 (poly(A) binding protein, nuclear 1)
- Cstf1 (cleavage stimulation factor subunit 1)
- Dazap1 (DAZ associated protein 1)
- Cstf3 (cleavage stimulation factor subunit 3)
- Pnn (pinin, desmosome associated protein)
- Pelo (pelota mRNA surveillance and ribosome rescue factor)
- Ppp2r2b (protein phosphatase 2, regulatory subunit B, beta)
- Pabpc4 (poly(A) binding protein, cytoplasmic 4)
- Eif4a3 (eukaryotic translation initiation factor 4A3)
- Ppp2r2d (protein phosphatase 2, regulatory subunit B, delta)
- Ppp2r5e (protein phosphatase 2 regulatory subunit B', epsilon)
- Pabpc5 (poly A binding protein, cytoplasmic 5)
- Gspt2 (G1 to S phase transition 2)
- Nxt2 (nuclear transport factor 2-like export factor 2)
- Pabpc4l (poly(A) binding protein, cytoplasmic 4-like)
- Fip1l1 (factor interacting with PAPOLA and CPSF1)
- Etf1 (eukaryotic translation termination factor 1)
- Ppp2r3c (protein phosphatase 2, regulatory subunit B'', gamma)
- Hbs1l (HBS1-like translational GTPase)
- Gspt1 (G1 to S phase transition 1)
- Ppp2r5d (protein phosphatase 2, regulatory subunit B', delta)

Identifier: PW:0000546
Synonyms: mRNA quality control pathway; mRNA surveillance pathway
Parent terms: is a RNA degradation pathway
